Phenotype: enteroblast
Species: Drosophila melanogaster
Database: FlyBase phenotype annotations (phenotypic class, or the anatomical structure affected)
Description: Non-proliferative cell that arises from the division of an intestinal stem cell in the adult midgut and is committed to differentiate into an enterocyte (Zeng and Hou, 2015; He et al., 2018; Reiff et al., 2019).
Identifier: FBbt:00110205
Synonyms: EB; enterocyte-committed progenitor cell; Notch-active enterocyte progenitor
Parent terms: is a somatic precursor cell; part of adult midgut epithelium
Child terms with annotated genes: enteroblast of posterior adult midgut epithelium (3)

Genes whose perturbation gives this phenotype (8):
- SH3PX1 (SH3 and PX domain containing 1): SH3PX1<d1> (adult stage) PMID:31006650
- Apc (APC-like): Apc<Q8> (adult stage, increased number) PMID:28708826
- Sox21a (Sox21a): Sox21a<JC2> PMID:27187149; Sox21a<JC1> (somatic clone) PMID:27187149; Sox21a<JC1> (progressive) PMID:27187149
- Sox100B (Sox100B): Sox100B<del1> (adult stage, decreased number) PMID:32460025
- Atg16 (Autophagy-related 16): Atg16<MI00187> (adult stage) PMID:28982685; Atg16<d67> (adult stage) PMID:28982685; Atg16<d129> (adult stage) PMID:28982685
- ebd1 (earthbound 1): ebd1<Df5> (adult stage, cell non-autonomous, increased number) PMID:28708826; ebd1<240> (adult stage, cell non-autonomous, increased number) PMID:28708826; ebd1<240> (adult stage, increased number) PMID:28708826
- Rnf146 (Ring finger protein 146): Rnf146<17> (adult stage) PMID:30796047
- mir-34 (mir-34 stem loop): mir-34<null> (decreased number) PMID:41381577

Further genes annotated to more specific terms (3):
Atg101, N, Pvr
